Organism: Homo sapiens
Source: Harmonizome dataset TargetScan Predicted Conserved microRNA Targets
Set type: microRNA
Association: target gene-microRNA associations predicted using conserved miRNA seed sequences
Measurement: association by computational motif search

Genes (327):
ANKRD44, PRICKLE2, BTBD9, MTERF4, MPZ, VANGL1, IKZF2, SMKR1, TMSB15B, ACTR10, ACSL6, LRAT, MED13, CHODL, TCEAL7, DLG4, CHFR, IPO9, TOB2, SNX13, NFE2L1, LRRC7, MICOS10-NBL1, TGIF1, ZFYVE16,
PLP1, TCERG1, RP9, NBL1, G6PC2, HIP1, WIPF2, AK3, LAX1, QKI, ENSA, SEMA7A, RPS6KB1, SIDT2, NEXN, FOS, ARIH2, MFAP3L, NKAIN1, RXRA, LMOD1, RGS4, KMT2C, HSD17B12, COPA,
OPRK1, PREX1, CNOT2, LEPROTL1, PABIR3, KDM4A, GTF3C2, TRABD2A, SRL, KANK2, CDC25C, KY, PPARD, ASF1A, HTT, PSD2, SYNC, CDC73, SLC25A16, RSU1, ATF6B, USP12, CEPT1, PATE2, PTPRF,
ADAM19, DUSP3, ZNF182, WLS, ANKRD26, KCNT2, ROBO2, FXYD6, ENPEP, ITGA9, ERBB3, NLGN1, EYA4, SH2D1A, CPNE8, ATXN10, UPF2, FEM1C, PPIL2, SLC22A5, PPP3R1, MFSD11, MIDEAS, RPRD1A, DSCAML1,
SYT11, GCC1, TAOK1, DCAF5, SOBP, GTPBP2, FBXO10, MECP2, PTGER4, DCC, CAMK1D, TPM4, TEF, RAB35, TSPYL4, LURAP1L, TTC19, NHSL1, SRSF2, VPS41, TMEM178A, PBX1, PLAG1, APLN, MTF2,
ATP9A, LAD1, AHCYL1, SLA, EML4, PHLPP2, KCTD7, TPP1, ARHGAP42, CADPS, TMEM217, RBM18, AREL1, CUX1, SEZ6L2, ZNF503, SPOCK1, PEG10, DCUN1D5, RPS6KA3, KCNH1, SRSF10, SLC16A9, RBM23, LRTM2,
PLEKHA2, SYT12, ANKRD49, BTG1, CD248, PRR9, GATAD2B, SERPINA6, DPYSL5, DERL1, TMEM178B, GNL1, KPNA1, HERPUD2, PTPRO, NDEL1, NME6, ZNF664, ANKRD50, MSI1, PABPC1L2B, ZC3H12C, ST13, ID1, FAM216B,
H3-3B, TMIE, FAM117B, CACNA1E, GALNT2, TMEM65, CLTC, RAB11A, GRIK5, DLST, DCAF16, BACH2, NPTX1, SCN5A, PXMP4, MON2, TBC1D22B, KSR2, CALM3, ANKRD28, SLC25A30, KLHL42, RPP14, CHMP7, ATXN3,
SERBP1, UBE2G1, ITGA3, KIAA1143, CLCN4, LGALSL, NMT2, MFHAS1, PPFIA4, TSC22D3, SAR1A, CCNYL1, NCBP3, C1orf21, DMBX1, DNAAF9, CACNA1B, ARHGAP1, ENTPD7, FAM219B, SEC61A1, LINGO1, TBC1D1, BCL7A, IRX6,
IKZF4, PHF1, AGAP1, RAPGEF5, RBM20, CSNK2A1, CTBP1, HYOU1, GPAT4, EIF5A, PCSK2, NKD1, PLCXD3, YEATS2, CSNK1G1, ADCY5, CACNA1C, HRH1, KDM7A, RANBP3, TXLNA, CMTM4, VSIG10, HMG20A, ADAT2,
APOOL, HCN3, KPNA4, STX6, KCND1, POLR2F, FRMPD4, BNC2, TMEM135, CYP21A2, BTRC, CTNND2, TFCP2L1, SYNPO2, TRIM66, ELK4, PDE5A, SLC35C1, PAX7, ACVR2B, CBL, SIK3, SNX20, MARK2, NKAPD1,
STEAP3, STRBP, APBA1, MTMR9, MTF1, ELAPOR2, UBE2QL1, CASP14, RSBN1, LHFPL2, LPIN2, LIF, RLIM, DDHD1, ANKRD33B, CCDC93, CREBZF, MOCS1, RIOX2, ZDHHC21, CBX5, GCNT2, GABRB2, HIF1AN, RAB11FIP1,
ZNF704, AMOT, ZNRF3, SLC38A1, PRND, PDE10A, ARHGAP26, ATRX, AFF2, ABHD2, AQP4, STRN, PALM, GREM1, CPLX2, GRIP2, VPS53, NFAT5, RIMKLA, CHST3, GDAP2, SYT7, EFR3B, PIP4K2B, UBE2H,
EGR3, TNRC6B

Gene list: hsa-miR-1253
microRNA 1253. microRNAs (miRNAs) are short (20-24 nt) non-coding RNAs that are involved in post-transcriptional regulation of gene expression in multicellular organisms by affecting both the stability and translation of mRNAs. miRNAs are transcribed by RNA polymerase II as part of capped and polyadenylated primary transcripts (pri-miRNAs) that can be either protein-coding or non-coding. The primary transcript is cleaved by the Drosha ribonuclease III enzyme to produce an approximately 70-nt stem-loop precursor miRNA (pre-miRNA), which is further cleaved by the cytoplasmic Dicer ribonuclease to generate the mature miRNA and antisense miRNA star (miRNA*) products. The mature miRNA is incorporated into a RNA-induced silencing complex (RISC), which recognizes target mRNAs through imperfect base pairing with the miRNA and most commonly results in translational inhibition or destabilization of the target mRNA. The RefSeq represents the predicted microRNA stem-loop. [provided by RefSeq, Sep 2009] (NCBI Entrez Gene Database, 100302208)
Link: http://www.targetscan.org/cgi-bin/targetscan/vert_70/targetscan.cgi?mirg=hsa-miR-1253
